male genitalia morphogenesis (GO:0048808)
Caenorhabditis elegans, WormEnrichr library GO Biological Process AutoRIF

Set type: genes linked to the term through PubMed papers that mention both

Genes (26):
- adt-1 (A disintegrin and metalloproteinase with thrombospondin motifs adt-1;Peptidase M12B domain-containing protein)
- cacn-1 (Splicing factor Cactin)
- dbl-1 (Protein dbl-1)
- dpy-5 (Cuticle collagen dpy-5)
- egl-15 (Myoblast growth factor receptor egl-15;receptor protein-tyrosine kinase)
- egl-17 (uncharacterized protein)
- egl-5 (Homeobox protein egl-5)
- let-23 (Receptor tyrosine-protein kinase let-23;receptor protein-tyrosine kinase)
- let-60 (Ras protein let-60)
- lin-12 (lin-12/Notch intracellular domain)
- lin-22 (Helix-loop-helix protein lin-22)
- lin-3 (EGF-like domain-containing protein;Protein lin-3)
- lin-45 (Raf homolog serine/threonine-protein kinase)
- lit-1 (Serine/threonine kinase NLK)
- mab-23 (DM domain-containing protein mab-23)
- mab-3 (Protein male abnormal 3)
- mab-9 (T-box protein 12)
- mex-3 (Growth-regulating factor;K Homology domain-containing protein)
- plx-1 (Sema domain-containing protein)
- rho-1 (Ras-like GTP-binding protein rhoA)
- sem-5 (Sex muscle abnormal protein 5)
- smp-1 (Sema domain-containing protein;Semaphorin-1A)
- spe-5 (V-type proton ATPase subunit B 2)
- tra-2 (Sex-determining transformer protein 2)
- unc-54 (Myosin-4)
- vha-12 (V-type proton ATPase subunit B 1)
